Organism: Homo sapiens
Source: miEAA, NPInter precursor

microRNAs (1):
- hsa-mir-26a-1

microRNA set: CEPT1
